Organism: Homo sapiens
Source: miEAA, isomiRdb Tissue specific mature

microRNAs (20):
- hsa-miR-6739-5p
- hsa-miR-10397-3p
- hsa-miR-6836-3p
- hsa-miR-6511a-3p
- hsa-miR-3195
- hsa-miR-3620-5p
- hsa-miR-6510-5p
- hsa-miR-214-3p
- hsa-miR-297
- hsa-miR-197-3p
- hsa-miR-6784-3p
- hsa-miR-4668-5p
- hsa-miR-4687-3p
- hsa-miR-5089-5p
- hsa-miR-4298
- hsa-miR-1253
- hsa-miR-4716-3p
- hsa-miR-1233-5p
- hsa-let-7b-3p
- hsa-miR-100-3p

microRNA set: adipose tissue specific
